mitochondrial coenzyme A transmembrane transport
Arabidopsis thaliana, Gene Ontology annotations

The process in which coenzyme A is transported across a mitochondrial membrane, into or out of the mitochondrion.

Identifier: GO:1990559
Parent terms: is a coenzyme A transmembrane transport
Aspect: biological process
Evidence codes: IBA biological aspect of ancestor; IEA electronic annotation; IGI genetic interaction

Genes annotated directly (2):
- AT1G14560 (Mitochondrial substrate carrier family protein): involved in, IGI with UniProtKB:P38702 PMID:23590975; IBA; IEA
- AT4G26180 (Mitochondrial substrate carrier family protein): involved in, IGI with UniProtKB:P38702 PMID:23590975; IBA; IEA
